Compound: AMORFRUTIN A
Species: Homo sapiens
Database: DGIdb

Targets (4):
- RAPGEF4 (Rap guanine nucleotide exchange factor 4): DTC
- PLK1 (polo like kinase 1): DTC
- GLP1R (glucagon like peptide 1 receptor): DTC
- PPARG (peroxisome proliferator activated receptor gamma): DTC
